# Trisomy 4

Organism: Homo sapiens
Source: Enrichr library DisGeNET
Set type: genes associated with a disease
Resource: https://www.disgenet.org

Genes (10):
TP53, LTBR, IL7, NCAM1, ITGB2, CSF3R, KIT, CD33, FANCB, CD19
